SMAD protein signal transduction
Rattus norvegicus, Gene Ontology annotations

An intracellular signaling cassette that starts with the activation of a SMAD protein, leading to the formation of a complex with co-SMADs, which translocates to the nucleus and regulates transcription of specific target genes.

Identifier: GO:0060395
Parent terms: is a intracellular signaling cassette; part of cell surface receptor protein serine/threonine kinase signaling pathway
Aspect: biological process
Evidence codes: IBA biological aspect of ancestor; IDA direct assay; IEA electronic annotation; IGI genetic interaction; IMP mutant phenotype; ISO sequence orthology; ISS sequence or structural similarity

Genes annotated directly (19):
- Acvr1c (activin A receptor type 1C): involved in, IGI with UniProtKB:P84022 PMID:15107418
- Smad2 (SMAD family member 2): acts upstream of or within, ISO | involved in, IMP (part of transforming growth factor beta receptor signaling pathway) PMID:22073128; IBA; ISO
- Smad9 (SMAD family member 9): involved in, IBA; ISO
- Smad1 (SMAD family member 1): involved in, IBA; ISO
- Smad6 (SMAD family member 6): involved in, IBA
- Acvr2a (activin A receptor type 2A): involved in, IMP PMID:27769861
- Smad3 (SMAD family member 3): acts upstream of, ISO | acts upstream of or within, ISO | involved in, IMP (part of transforming growth factor beta receptor signaling pathway) PMID:22073128; IBA; IEA; ISO
- Smad4 (SMAD family member 4): acts upstream of or within, ISO | involved in, IBA; IEA; ISO
- Mapk8 (mitogen-activated protein kinase 8): involved in, IMP PMID:27769861
- Magi2 (membrane associated guanylate kinase, WW and PDZ domain containing 2): involved in, ISS; ISO
- Inhba (inhibin subunit beta A): involved in, IDA PMID:27769861
- Pml (PML nuclear body scaffold): acts upstream of or within, ISO
- Smad5 (SMAD family member 5): involved in, IBA; IEA; ISO
- Smad7 (SMAD family member 7): involved in, IBA; ISO
- Tgfbr1 (transforming growth factor, beta receptor 1): acts upstream of or within, IDA PMID:16806156
- Ror2 (receptor tyrosine kinase-like orphan receptor 2): acts upstream of or within, ISO
- Becn1 (beclin 1): involved in, IDA PMID:27769861
- Tgfbr2 (transforming growth factor, beta receptor 2): acts upstream of or within, ISO
- Map1lc3a (microtubule-associated protein 1 light chain 3 alpha): involved in, IDA PMID:27769861

Genes annotated directly: involved in, ISO (4):
- Cited1 (Cbp/p300 interacting transactivator with ED-rich tail 1)
- Runx2 (RUNX family transcription factor 2)
- Jun (Jun proto-oncogene, AP-1 transcription factor subunit)
- Hipk2 (homeodomain interacting protein kinase 2)

Genes annotated directly: involved in, IEA; ISO (5):
- Bmper (BMP-binding endothelial regulator)
- Fos (Fos proto-oncogene, AP-1 transcription factor subunit)
- Rbpms (RNA binding protein, mRNA processing factor)
- Wwtr1 (WW domain containing transcription regulator 1)
- Zmiz1 (zinc finger, MIZ-type containing 1)

Shown not to apply (2):
- Pias2 (protein inhibitor of activated STAT, 2): involved in, ISO
- Zmiz2 (zinc finger, MIZ-type containing 2): involved in, ISO
